# interferon receptor activity (GO:0004904)

Organism: Homo sapiens
Source: miEAA, GO Annotations indirect mature

microRNAs (1):
hsa-miR-26b-5p
